METHIXENE
Homo sapiens, DGIdb

Targets (5):
- CHRM1 (cholinergic receptor muscarinic 1): TEND, TTD, TdgClinicalTrial
- CHRM5 (cholinergic receptor muscarinic 5): TEND, TdgClinicalTrial
- CHRM4 (cholinergic receptor muscarinic 4): TEND, TdgClinicalTrial
- CHRM3 (cholinergic receptor muscarinic 3): TEND, TdgClinicalTrial
- CHRM2 (cholinergic receptor muscarinic 2): TEND, TdgClinicalTrial
